# establishment of apical/basal cell polarity (GO:0035089)

Organism: Homo sapiens
Source: miEAA, GO Annotations indirect mature

microRNAs (134):
- hsa-miR-3180-5p
- hsa-miR-6893-5p
- hsa-miR-485-5p
- hsa-miR-4749-5p
- hsa-miR-940
- hsa-miR-7113-3p
- hsa-miR-93-3p
- hsa-miR-186-5p
- hsa-miR-665
- hsa-miR-6764-5p
- hsa-miR-29b-3p
- hsa-miR-766-3p
- hsa-miR-24-3p
- hsa-miR-6884-5p
- hsa-miR-4763-3p
- hsa-miR-5787
- hsa-miR-4533
- hsa-miR-4430
- hsa-miR-4685-5p
- hsa-miR-4768-3p
- hsa-miR-3180
- hsa-miR-4770
- hsa-miR-3663-3p
- hsa-miR-1827
- hsa-miR-2115-5p
- hsa-miR-6784-3p
- hsa-miR-155-5p
- hsa-miR-501-3p
- hsa-miR-1207-5p
- hsa-miR-6746-5p
- hsa-miR-204-5p
- hsa-miR-7150
- hsa-miR-143-3p
- hsa-miR-29c-3p
- hsa-miR-5088-5p
- hsa-miR-299-3p
- hsa-miR-6802-3p
- hsa-miR-4639-5p
- hsa-miR-6771-5p
- hsa-miR-5008-5p
- hsa-miR-185-3p
- hsa-miR-3196
- hsa-miR-4446-3p
- hsa-miR-1915-3p
- hsa-miR-3919
- hsa-miR-214-3p
- hsa-miR-1908-5p
- hsa-miR-6721-5p
- hsa-miR-583
- hsa-miR-490-3p
- hsa-miR-6846-5p
- hsa-miR-4492
- hsa-miR-4804-5p
- hsa-miR-4706
- hsa-miR-211-5p
- hsa-miR-6867-3p
- hsa-miR-6805-5p
- hsa-miR-5001-5p
- hsa-miR-15b-5p
- hsa-miR-4322
- hsa-miR-6722-3p
- hsa-miR-6088
- hsa-miR-6801-5p
- hsa-miR-4283
- hsa-miR-4469
- hsa-miR-5196-5p
- hsa-miR-4489
- hsa-miR-133a-3p
- hsa-miR-1909-3p
- hsa-miR-429
- hsa-miR-6848-5p
- hsa-miR-7160-5p
- hsa-miR-4287
- hsa-miR-7162-3p
- hsa-miR-133b
- hsa-miR-539-5p
- hsa-miR-760
- hsa-miR-548b-3p
- hsa-miR-761
- hsa-miR-200b-3p
- hsa-miR-3619-5p
- hsa-miR-6792-5p
- hsa-miR-6501-3p
- hsa-miR-184
- hsa-miR-4478
- hsa-miR-1247-3p
- hsa-miR-7113-5p
- hsa-miR-3929
- hsa-miR-4747-5p
- hsa-miR-133a-5p
- hsa-miR-6816-5p
- hsa-miR-193b-3p
- hsa-miR-17-3p
- hsa-miR-4265
- hsa-miR-4673
- hsa-miR-6808-5p
- hsa-miR-145-5p
- hsa-miR-4707-5p
- hsa-miR-6845-3p
- hsa-miR-6085
- hsa-miR-6832-3p
- hsa-miR-6746-3p
- hsa-miR-5690
- hsa-miR-520a-5p
- hsa-miR-4681
- hsa-miR-502-3p
- hsa-miR-326
- hsa-miR-221-3p
- hsa-miR-663a
- hsa-miR-30a-5p
- hsa-miR-6787-5p
- hsa-miR-4296
- hsa-miR-3652
- hsa-miR-4505
- hsa-miR-6837-5p
- hsa-miR-6862-3p
- hsa-miR-29a-3p
- hsa-miR-4685-3p
- hsa-miR-578
- hsa-miR-3180-3p
- hsa-miR-4284
- hsa-miR-7977
- hsa-miR-4705
- hsa-miR-877-3p
- hsa-miR-6813-5p
- hsa-miR-525-5p
- hsa-miR-4736
- hsa-miR-762
- hsa-miR-4731-5p
- hsa-miR-4722-5p
- hsa-miR-4498
- hsa-miR-4649-3p
- hsa-miR-4656
- hsa-miR-296-5p
